Papiine alphaherpesvirus 2 capsid triplex subunit 2 (gene: UL18)
Homo sapiens, Enrichr library Virus-Host PPI P-HIPSTer 2020

Set type: human proteins that interact, or are predicted to interact, with a virus or viral protein
Resource: http://phipster.org/

Genes (14):
AHCY ALAS2 ESR1 GRB2 PAICS SRC STAT1 STAT3 VHL YWHAB YWHAE YWHAG YWHAQ YWHAZ
